multivesicular body
Candida albicans SC5314, Gene Ontology annotations

A type of endosome in which regions of the limiting endosomal membrane invaginate to form internal vesicles; membrane proteins that enter the internal vesicles are sequestered from the cytoplasm.

Identifier: GO:0005771
Synonyms: multivesicular endosome; MVB; MVE
Parent terms: is a late endosome
Aspect: cellular component
Evidence codes: IBA biological aspect of ancestor; IEA electronic annotation

Genes annotated directly (2):
- LKH1 (bifunctional aminopeptidase/epoxide hydrolase): located in, IEA
- APE2 (metallo-aminopeptidase): located in, IEA

Genes annotated directly: is active in, IBA (7):
CAALFM_C111920WA, CAALFM_C405160CA, CAALFM_C502830WA, CTA1, SNF7, VPS2, VPS24
